negative regulation of peptidyl-lysine acetylation (GO:2000757)
Homo sapiens, miEAA, GO Annotations indirect mature

microRNAs (38):
- hsa-let-7c-5p
- hsa-miR-124-3p
- hsa-miR-126-3p
- hsa-miR-128-3p
- hsa-miR-132-3p
- hsa-miR-133b
- hsa-miR-138-5p
- hsa-miR-142-5p
- hsa-miR-155-3p
- hsa-miR-155-5p
- hsa-miR-181a-5p
- hsa-miR-181b-5p
- hsa-miR-181c-5p
- hsa-miR-192-5p
- hsa-miR-199a-5p
- hsa-miR-199b-5p
- hsa-miR-200c-3p
- hsa-miR-204-5p
- hsa-miR-215-5p
- hsa-miR-216a-5p
- hsa-miR-217-5p
- hsa-miR-22-3p
- hsa-miR-221-3p
- hsa-miR-23b-3p
- hsa-miR-29c-3p
- hsa-miR-331-3p
- hsa-miR-34a-3p
- hsa-miR-34a-5p
- hsa-miR-373-3p
- hsa-miR-376a-3p
- hsa-miR-4474-5p
- hsa-miR-449a
- hsa-miR-449b-5p
- hsa-miR-520c-3p
- hsa-miR-543
- hsa-miR-548at-5p
- hsa-miR-9-5p
- hsa-miR-92a-3p
